Set: DMS-79
Species: Homo sapiens
Database: Harmonizome dataset Sanger Dependency Map Cancer Cell Line Proteomics
Description: cell line derived from Small Cell Lung Carcinoma Metastasis (Cell Model Passports, SIDM00524)
Link: https://cellmodelpassports.sanger.ac.uk/passports/SIDM00524
Set type: cell line
Association: gene-cell line associations by differential expression of genes across cell lines
Measurement: protein expression by mass spectrometry

Higher abundance (98):
- CDC123 (cell division cycle 123)
- GMFB (glia maturation factor beta)
- FAM168A (family with sequence similarity 168 member A)
- GTF2I (general transcription factor IIi)
- SMC1A (structural maintenance of chromosomes 1A)
- ARL6IP4 (ARF like GTPase 6 interacting protein 4)
- IRGQ (immunity related GTPase Q)
- IRF2BPL (interferon regulatory factor 2 binding protein like)
- FXR2 (FMR1 autosomal homolog 2)
- HAGH (hydroxyacylglutathione hydrolase)
- CGNL1 (cingulin like 1)
- TUBB2B (tubulin beta 2B class IIb)
- VAMP5 (vesicle associated membrane protein 5)
- TIA1 (TIA1 cytotoxic granule associated RNA binding protein)
- CKB (creatine kinase B)
- GDI1 (GDP dissociation inhibitor 1)
- RAD21 (RAD21 cohesin complex component)
- MSH6 (mutS homolog 6)
- ACAP1 (ArfGAP with coiled-coil, ankyrin repeat and PH domains 1)
- PDS5B (PDS5 cohesin associated factor B)
- SRSF4 (serine and arginine rich splicing factor 4)
- CPSF7 (cleavage and polyadenylation specific factor 7)
- LUC7L (LUC7 like)
- PGM2L1 (phosphoglucomutase 2 like 1)
- LIG3 (DNA ligase 3)
- SYNE2 (spectrin repeat containing nuclear envelope protein 2)
- RAB2B (RAB2B, member RAS oncogene family)
- PARP1 (poly(ADP-ribose) polymerase 1)
- XRCC1 (X-ray repair cross complementing 1)
- DPY30 (dpy-30 histone methyltransferase complex regulatory subunit)
- TRIM33 (tripartite motif containing 33)
- PCP4 (Purkinje cell protein 4)
- TRPT1 (tRNA phosphotransferase 1)
- NFIB (nuclear factor I B)
- LOC101060177
- MBTD1 (mbt domain containing 1)
- CIRBP (cold inducible RNA binding protein)
- CUL4A (cullin 4A)
- PAX9 (paired box 9)
- RNF169 (ring finger protein 169)
- SFXN2 (sideroflexin 2)
- ITGB5 (integrin subunit beta 5)
- RAD18 (RAD18 E3 ubiquitin protein ligase)
- ASRGL1 (asparaginase and isoaspartyl peptidase 1)
- TMED4 (transmembrane p24 trafficking protein 4)
- YLPM1 (YLP motif containing 1)
- CHAMP1 (chromosome alignment maintaining phosphoprotein 1)
- DBNL (drebrin like)
- MDP1 (magnesium dependent phosphatase 1)
- CBX1 (chromobox 1)
- NUMA1 (nuclear mitotic apparatus protein 1)
- NOVA1 (NOVA alternative splicing regulator 1)
- FUS (FUS DNA/RNA binding protein)
- MSH2 (mutS homolog 2)
- PIN1 (peptidylprolyl cis/trans isomerase, NIMA-interacting 1)
- PNKP (polynucleotide kinase 3'-phosphatase)
- HEBP2 (heme binding protein 2)
- MTA1 (metastasis associated 1)
- PPME1 (protein phosphatase methylesterase 1)
- TMPO (thymopoietin)
- HNRNPD (heterogeneous nuclear ribonucleoprotein D)
- NONO (non-POU domain containing octamer binding)
- GSDMD (gasdermin D)
- ACYP1 (acylphosphatase 1)
- STXBP6 (syntaxin binding protein 6)
- LOC105369747 (uncharacterized LOC105369747)
- MPG (N-methylpurine DNA glycosylase)
- RTN3 (reticulon 3)
- ENO2 (enolase 2)
- STK24 (serine/threonine kinase 24)
- YKT6 (YKT6 vesicular SNARE protein)
- TBCB (tubulin folding cofactor B)
- CACNA2D1 (calcium voltage-gated channel auxiliary subunit alpha2delta 1)
- LUC7L2 (LUC7 like 2, pre-mRNA splicing factor)
- RAD23A (RAD23 nucleotide excision repair protein A)
- PDE6D (phosphodiesterase 6D)
- CRTC1 (CREB regulated transcription coactivator 1)
- FNBP1L (formin binding protein 1 like)
- THYN1 (thymocyte nuclear protein 1)
- BACC1 (BPTF associated chromatin complex component 1)
- PHIP (PHIP subunit of CUL4-Ring ligase complex)
- TARDBP (TAR DNA binding protein)
- PAFAH1B3 (platelet activating factor acetylhydrolase 1b catalytic subunit 3)
- TIPE3 (TNF alpha induced protein 8 like 3)
- FYTTD1 (forty-two-three domain containing 1)
- AK1 (adenylate kinase 1)
- SMC3 (structural maintenance of chromosomes 3)
- TP53I3 (tumor protein p53 inducible protein 3)
- CTSG (cathepsin G)
- RING1 (ring finger protein 1)
- PRKRA (protein activator of interferon induced protein kinase EIF2AK2)
- ARGLU1 (arginine and glutamate rich 1)
- SH3GLB2 (SH3 domain containing GRB2 like, endophilin B2)
- CRIP2 (cysteine rich protein 2)
- PSIP1 (PC4 and SRSF1 interacting protein 1)
- SVIP (small VCP interacting protein)
- MED30 (mediator complex subunit 30)
- LUC7L3 (LUC7 like 3 pre-mRNA splicing factor)

Lower abundance (99):
- ANXA1 (annexin A1)
- NOC2L (NOC2 like nucleolar associated transcriptional repressor)
- FTSJ3 (FtsJ RNA 2'-O-methyltransferase 3)
- POLR1A (RNA polymerase I subunit A)
- NOP14 (NOP14 nucleolar protein)
- WDR36 (WD repeat domain 36)
- BGN (biglycan)
- GNL3 (G protein nucleolar 3)
- TCP11L1 (t-complex 11 like 1)
- BAZ2A (bromodomain adjacent to zinc finger domain 2A)
- MYO1G (myosin IG)
- PRIM1 (DNA primase subunit 1)
- PPM1D (protein phosphatase, Mg2+/Mn2+ dependent 1D)
- PARVB (parvin beta)
- NOL7 (nucleolar protein 7)
- PALS2 (protein associated with LIN7 2, MAGUK p55 family member)
- RAB21 (RAB21, member RAS oncogene family)
- DNAJC21 (DnaJ heat shock protein family (Hsp40) member C21)
- TOM1L2 (target of myb1 like 2 membrane trafficking protein)
- CFAP20 (cilia and flagella associated protein 20)
- NOP2 (NOP2 nucleolar protein)
- UTP14A (UTP14A small subunit processome component)
- MRTO4 (MRT4 homolog, ribosome maturation factor)
- FGFRL1 (fibroblast growth factor receptor like 1)
- CHCHD6 (coiled-coil-helix-coiled-coil-helix domain containing 6)
- NFKB2 (nuclear factor kappa B subunit 2)
- MAK16 (MAK16 homolog)
- DHODH (dihydroorotate dehydrogenase (quinone))
- TDP1 (tyrosyl-DNA phosphodiesterase 1)
- NOL8 (nucleolar protein 8)
- TG (thyroglobulin)
- PES1 (pescadillo ribosomal biogenesis factor 1)
- YBX3 (Y-box binding protein 3)
- DDX21 (DExD-box helicase 21)
- PTRH2 (peptidyl-tRNA hydrolase 2)
- POMK (protein O-mannose kinase)
- NOP16 (NOP16 nucleolar protein)
- IGHD (immunoglobulin heavy constant delta)
- IDH3B (isocitrate dehydrogenase (NAD(+)) 3 non-catalytic subunit beta)
- IDH3A (isocitrate dehydrogenase (NAD(+)) 3 catalytic subunit alpha)
- COL5A2 (collagen type V alpha 2 chain)
- COIL (coilin)
- PRUNE2 (prune homolog 2 with BCH domain)
- SNAP23 (synaptosome associated protein 23)
- MYOZ2 (myozenin 2)
- EIF6 (eukaryotic translation initiation factor 6)
- HOOK3 (hook microtubule tethering protein 3)
- PKIA (cAMP-dependent protein kinase inhibitor alpha)
- NDUFAF2 (NADH:ubiquinone oxidoreductase complex assembly factor 2)
- TMT1B (thiol methyltransferase 1B)
- CCDC47 (coiled-coil domain containing 47)
- ZC3H8 (zinc finger CCCH-type containing 8)
- HSPA9 (heat shock protein family A (Hsp70) member 9)
- CHD6 (chromodomain helicase DNA binding protein 6)
- LAMA5 (laminin subunit alpha 5)
- CLIP1 (CAP-Gly domain containing linker protein 1)
- WDR43 (WD repeat domain 43)
- SUSD2 (sushi domain containing 2)
- WDR12 (WD repeat domain 12)
- UTP15 (UTP15 small subunit processome component)
- PRDX4 (peroxiredoxin 4)
- IFNAR1 (interferon alpha and beta receptor subunit 1)
- ESRRA (estrogen related receptor alpha)
- ZNF185 (zinc finger protein 185 with LIM domain)
- SLC39A11 (solute carrier family 39 member 11)
- GRPEL1 (GrpE like 1, mitochondrial)
- THSD7A (thrombospondin type 1 domain containing 7A)
- DES (desmin)
- GTPBP4 (GTP binding protein 4)
- CHUK (component of inhibitor of nuclear factor kappa B kinase complex)
- CD81 (CD81 molecule)
- MTMR14 (myotubularin related protein 14)
- HMGN3-AS1 (HMGN3 antisense RNA 1)
- RSL1D1 (ribosomal L1 domain containing 1)
- PDCD11 (programmed cell death 11)
- NPM1 (nucleophosmin 1)
- TPCN1 (two pore segment channel 1)
- RRP12 (ribosomal RNA processing 12 homolog)
- CTSC (cathepsin C)
- ALDH18A1 (aldehyde dehydrogenase 18 family member A1)
- HLA-B (major histocompatibility complex, class I, B)
- CALCA (calcitonin related polypeptide alpha)
- COX19 (cytochrome c oxidase assembly factor COX19)
- VDAC1 (voltage dependent anion channel 1)
- SEC11A (SEC11 homolog A, signal peptidase complex subunit)
- ERLIN1 (ER lipid raft associated 1)
- RBM28 (RNA binding motif protein 28)
- TCOF1 (treacle ribosome biogenesis factor 1)
- ABCC1 (ATP binding cassette subfamily C member 1 (ABCC1 blood group))
- LYAR (Ly1 antibody reactive)
- ZNF248 (zinc finger protein 248)
- ATP6V1G2 (ATPase H+ transporting V1 subunit G2)
- ZNF593 (zinc finger protein 593)
- LOC101929355
- NOL6 (nucleolar protein 6)
- SLN (sarcolipin)
- CNN2 (calponin 2)
- IKZF3 (IKAROS family zinc finger 3)
- SPN (sialophorin)
